Organism: Homo sapiens
Source: miEAA, miRPathDB GO Biological process mature

microRNAs (53):
hsa-miR-100-5p hsa-miR-106a-5p hsa-miR-106b-5p hsa-miR-124-3p hsa-miR-125a-5p hsa-miR-125b-5p hsa-miR-126-3p hsa-miR-130b-3p hsa-miR-141-3p hsa-miR-145-5p hsa-miR-148a-3p hsa-miR-152-3p hsa-miR-155-5p hsa-miR-15a-5p hsa-miR-182-5p hsa-miR-185-5p hsa-miR-18a-5p hsa-miR-191-5p hsa-miR-192-5p hsa-miR-193b-3p hsa-miR-200a-3p hsa-miR-200c-3p hsa-miR-203a-5p hsa-miR-205-5p hsa-miR-206
hsa-miR-21-5p hsa-miR-212-3p hsa-miR-215-5p hsa-miR-223-3p hsa-miR-23b-3p hsa-miR-25-3p hsa-miR-26a-5p hsa-miR-26b-5p hsa-miR-27a-3p hsa-miR-29a-3p hsa-miR-300 hsa-miR-30e-5p hsa-miR-331-3p hsa-miR-34a-5p hsa-miR-34c-5p hsa-miR-3617-5p hsa-miR-3659 hsa-miR-376c-3p hsa-miR-429 hsa-miR-449a hsa-miR-494-3p hsa-miR-5003-5p hsa-miR-518c-3p hsa-miR-641 hsa-miR-663a
hsa-miR-708-5p hsa-miR-92a-3p hsa-miR-92b-3p

microRNA set: negative regulation of mitotic cell cycle phase transition
